Organism: Homo sapiens
Source: Probes & Drugs

Targets (5):
- MMP1 (matrix metallopeptidase 1): biochemical pActivity 7.17
- MMP12 (matrix metallopeptidase 12): biochemical pActivity 7.51
- MMP13 (matrix metallopeptidase 13): biochemical pActivity 8.57
- MMP7 (matrix metallopeptidase 7): biochemical pActivity 5.8
- MMP8 (matrix metallopeptidase 8): biochemical pActivity 8.34

Compound: PD005237
